Organism: Homo sapiens
Source: Harmonizome dataset PFOCR Pathway Figure Associations 2024
Set type: pathway
Association: protein-pathway associations extracted from figures in published literature
Measurement: association by literature curation

Genes (16):
ADSS2, ATF2, ELK1, ELSPBP1, GRB2, IGF1, IL6, IRS1, JUN, MAPKAPK2, MTOR, RHO, RPS6KA1, RPS6KB1, SRF, TAB1

Gene set: PMC10669226__F3
Cardiac Hypertrophy Signaling pathway is predicted to be upregulated in EVPs from aged animals (Pathway Figure Optical Character Recognition, )
Study: PMC10669226
Link: https://pfocr.wikipathways.org/figures/PMC10669226__F3.html
